# mesenchymal cell proliferation

Organism: Canis lupus familiaris
Source: Gene Ontology annotations
Aspect: biological process
Evidence codes: IEA electronic annotation

The multiplication or reproduction of cells, resulting in the expansion of a mesenchymal cell population. A mesenchymal cell is a cell that normally gives rise to other cells that are organized as three-dimensional masses, rather than sheets.

Genes annotated directly (2):
- MSX1 (msh homeobox 1): involved in, IEA
- FGF4 (fibroblast growth factor 4): involved in, IEA

Further genes annotated to more specific terms (4):
BMP7 GPC3 OSR1 TBX2

Identifier: GO:0010463
Parent terms: is a cell population proliferation
Child terms with annotated genes: mesenchymal cell proliferation involved in lung development (1); kidney mesenchymal cell proliferation (1); mesenchymal cell proliferation involved in ureteric bud development (1); metanephric cap mesenchymal cell proliferation involved in metanephros development (1)
